# Pulmonary Fibrosis and/or Bone Marrow Failure Syndrome, Telomere-Related, 3

Organism: Rattus norvegicus
Source: Rat Genome Database disease ontology annotations
Evidence codes: ISO sequence orthology

Genes annotated directly (2):
- Rtel1 (regulator of telomere elongation helicase 1): ISO from OMIM
- Scn2a (sodium voltage-gated channel alpha subunit 2): ISO from ClinVar PMID:25741868

Identifier: DOID:9008668
Synonyms: PFBMFT3; Pulmonary Fibrosis and/or Bone Marrow Failure, Telomere-Related, 3
Parent terms: is a Pulmonary Fibrosis and/or Bone Marrow Failure Syndrome, Telomere-Related
